autosomal recessive nonsyndromic deafness 49
Mus musculus, Rat Genome Database disease ontology annotations

An autosomal recessive nonsyndromic deafness that is characterized by prelingual onset with moderate to profound, stable hearing loss and has material basis in mutation in the MARVELD2 gene on chromosome 5q13.

Identifier: DOID:0110506
Synonyms: autosomal recessive deafness 49; AUTOSOMAL RECESSIVE NONSYNDROMIC HEARING LOSS 49; DFNB49; MARVELD2-RELATED CONDITION; MARVELD2-RELATED DISORDERS; neurosensory deafness, autosomal recessive 49
Parent terms: is a autosomal recessive nonsyndromic deafness
Evidence codes: IAGP association of genotype and phenotype; ISO sequence orthology

Genes annotated directly (1):
- Marveld2 (MARVEL (membrane-associating) domain containing 2): IAGP from MouseDO; ISO from CTD; ISO from OMIM; 1 more
